GO term: long-term synaptic depression
Species: Mus musculus
Database: Gene Ontology annotations
Description: A process that modulates synaptic plasticity such that synapses are changed resulting in the decrease in the rate, or frequency of synaptic transmission at the synapse.
Identifier: GO:0060292
Synonyms: long term synaptic depression
Parent terms: is a regulation of synaptic plasticity; is a negative regulation of synaptic transmission
Aspect: biological process
Evidence codes: IBA biological aspect of ancestor; IEA electronic annotation; IGI genetic interaction; IMP mutant phenotype; ISO sequence orthology; ISS sequence or structural similarity

Genes annotated directly (22):
- Abhd6 (abhydrolase domain containing 6): acts upstream of or within, IMP PMID:20657592
- Arf1 (ARF GTPase 1): involved in, ISS; ISO
- Cd38 (CD38 antigen): involved in, ISO
- Drd1 (dopamine receptor D1): acts upstream of or within, IMP PMID:14981263 | involved in, IEA
- Drd5 (dopamine receptor D5): acts upstream of or within, IMP PMID:13679419 | involved in, IEA
- Gria1 (glutamate receptor, ionotropic, AMPA1 (alpha 1)): acts upstream of or within, IGI with Adora1 PMID:24259587
- Grid2ip (glutamate receptor, ionotropic, delta 2 (Grid2) interacting protein 1): acts upstream of or within, IMP PMID:18509461
- Grm2 (glutamate receptor, metabotropic 2): acts upstream of or within, IMP (occurs in hippocampus CA3; occurs in hippocampal mossy fiber to CA3 synapse) PMID:8662555
- Mgll (monoglyceride lipase): acts upstream of or within, IMP PMID:20657592
- Pick1 (protein interacting with C kinase 1): involved in, ISS; ISO
- Plk2 (polo like kinase 2): involved in, ISS; ISO
- Prrt1 (proline-rich transmembrane protein 1): involved in, IMP PMID:31216424
- Pten (phosphatase and tensin homolog): involved in, ISO
- Ptk2b (PTK2 protein tyrosine kinase 2 beta): involved in, ISO
- Shank2 (SH3 and multiple ankyrin repeat domains 2): involved in, IMP (occurs in CA1 field of hippocampus) PMID:22699620
- Shank3 (SH3 and multiple ankyrin repeat domains 3): involved in, IMP PMID:21795692
- Slc24a1 (solute carrier family 24 (sodium/potassium/calcium exchanger), member 1): involved in, IBA
- Slc24a2 (solute carrier family 24 (sodium/potassium/calcium exchanger), member 2): acts upstream of or within, IMP PMID:16407245 | involved in, IBA
- Sorcs2 (sortilin-related VPS10 domain containing receptor 2): involved in, IMP PMID:27457814
- Srf (serum response factor): acts upstream of or within, IMP PMID:16600861
- Stxbp1 (syntaxin binding protein 1): acts upstream of or within, IMP PMID:17110441
- Vps13a (vacuolar protein sorting 13A): acts upstream of or within, IMP PMID:37714309
